Organism: Homo sapiens
Source: Harmonizome dataset Reactome Pathways 2024
Set type: pathway
Association: protein-pathway associations from curated pathways
Measurement: association by literature curation

Genes (10):
- GBX2 (gastrulation brain homeobox 2)
- NANOG (Nanog homeobox)
- OTX2 (orthodenticle homeobox 2)
- PAX6 (paired box 6)
- POU3F1 (POU class 3 homeobox 1)
- SOX1 (SRY-box transcription factor 1)
- SOX2 (SRY-box transcription factor 2)
- ZEB2 (zinc finger E-box binding homeobox 2)
- ZIC2 (Zic family zinc finger 2)
- ZNF521 (zinc finger protein 521)

Gene set: Formation of the anterior neural plate
Link: https://reactome.org/PathwayBrowser/#/R-HSA-9823739
